# NONMMUG025135

Organism: Mus musculus
Source: miEAA, NPInter mature

microRNAs (3):
- mmu-miR-423-3p
- mmu-miR-490-3p
- mmu-miR-6921-5p
